Organism: Rattus norvegicus
Source: Gene Ontology annotations
Aspect: biological process
Evidence codes: ISS sequence or structural similarity

Genes annotated directly (1):
- Mt3 (metallothionein 3): involved in, ISS

GO term: negative regulation of oxidoreductase activity
Any process that stops or reduces the rate of oxidoreductase activity, the catalysis of an oxidation-reduction (redox) reaction, a reversible chemical reaction in which the oxidation state of an atom or atoms within a molecule is altered.
Identifier: GO:0051354
Synonyms: down regulation of oxidoreductase activity; down-regulation of oxidoreductase activity; downregulation of oxidoreductase activity; oxidoreductase inhibitor
Parent terms: is a negative regulation of catalytic activity; is a regulation of oxidoreductase activity
